Organism: Saccharomyces cerevisiae S288C
Source: Alliance of Genome Resources disease annotations
Evidence codes: IEA electronic annotation

Associated genes (58):
- AAT1 (aspartate transaminase AAT1): marker via orthology, IEA based on Got2 (Rno)
- ABF2 (DNA-binding protein ABF2): marker via orthology, IEA based on Hmgb1 (Rno)
- AIM14 (putative metalloreductase): marker via orthology, IEA based on Nox4 (Rno)
- ANB1 (translation elongation factor eIF-5A): marker via orthology, IEA based on Eif5a (Rno)
- AQY1 (Aqy1p): marker via orthology, IEA based on Aqp1 (Rno), Aqp4 (Rno)
- ATG5 (Atg5p): marker via orthology, IEA based on Atg5 (Rno)
- ATG7 (Atg7p): marker via orthology, IEA based on Atg7 (Rno)
- ATG8 (ubiquitin-like protein ATG8): marker via orthology, IEA based on Map1lc3a (Rno)
- BNA4 (kynurenine 3-monooxygenase): marker via orthology, IEA based on Kmo (Rno)
- CAP2 (F-actin-capping protein subunit beta): marker via orthology, IEA based on Capzb (Rno)
- CCL1 (TFIIH complex kinase subunit CCL1): marker via orthology, IEA based on Ccnh (Rno)
- CDC28 (cyclin-dependent serine/threonine-protein kinase CDC28): marker via orthology, IEA based on Cdk1 (Rno)
- CDC42 (Rho family GTPase CDC42): marker via orthology, IEA based on Cdc42 (Rno)
- CYC8 (transcription regulator CYC8): marker via orthology, IEA based on Kdm6b (Rno)
- ENO1 (phosphopyruvate hydratase ENO1): marker via orthology, IEA based on Eno2 (Rno)
- ERG13 (hydroxymethylglutaryl-CoA synthase): marker via orthology, IEA based on Hmgcs1 (Rno)
- ERG2 (C-8 sterol isomerase ERG2): marker via orthology, IEA based on Sigmar1 (Rno)
- EST2 (telomerase reverse transcriptase): implicated via orthology, IEA based on TERT (Hsa) | marker via orthology, IEA based on Tert (Rno)
- FIS1 (Fis1p): marker via orthology, IEA based on Fis1 (Rno)
- FMP30 (N-acetylphosphatidylethanolamine-hydrolyzing phospholipase D): marker via orthology, IEA based on Napepld (Rno)
- FPR1 (peptidylprolyl isomerase FPR1): implicated via orthology, IEA based on Fkbp1b (Rno)
- FRE5 (putative ferric-chelate reductase): marker via orthology, IEA based on Nox4 (Rno)
- FRE8 (putative ferric-chelate reductase): marker via orthology, IEA based on Nox4 (Rno)
- FZO1 (mitofusin): marker via orthology, IEA based on Mfn1 (Rno), Mfn2 (Rno)
- GLC7 (type 1 serine/threonine-protein phosphatase catalytic subunit GLC7): marker via orthology, IEA based on Ppp1cc (Rno)
- HMX1 (Hmx1p): marker via orthology, IEA based on Hmox1 (Rno)
- HSC82 (Hsp90 family chaperone HSC82): marker via orthology, IEA based on Hsp90ab1 (Rno)
- HSP82 (Hsp90 family chaperone HSP82): marker via orthology, IEA based on Hsp90ab1 (Rno)
- HYP2 (translation elongation factor eIF-5A): marker via orthology, IEA based on Eif5a (Rno)
- IGO1 (phosphatase regulator): marker via orthology, IEA based on Ensa (Rno)
- IGO2 (phosphatase regulator): marker via orthology, IEA based on Ensa (Rno)
- MCD1 (kleisin alpha): marker via orthology, IEA based on Rad21 (Rno)
- MUP1 (Mup1p): marker via orthology, IEA based on Slc7a5 (Rno)
- MUP3 (Mup3p): marker via orthology, IEA based on Slc7a5 (Rno)
- NUC1 (ribonuclease): marker via orthology, IEA based on Endog (Rno)
- PDE2 (3',5'-cyclic-nucleotide phosphodiesterase PDE2): marker via orthology, IEA based on Pde4d (Rno)
- PTP3 (tyrosine protein phosphatase PTP3): marker via orthology, IEA based on Ptprz1 (Rno)
- RHO1 (Rho family GTPase RHO1): marker via orthology, IEA based on Rhoa (Rno)
- RPS0A (40S ribosomal protein uS2 RPS0A): marker via orthology, IEA based on Rpsa (Rno)
- RPS0B (40S ribosomal protein uS2 RPS0B): marker via orthology, IEA based on Rpsa (Rno)
- SCH9 (serine/threonine protein kinase SCH9): marker via orthology, IEA based on Akt1 (Rno)
- SMK1 (mitogen-activated protein kinase SMK1): marker via orthology, IEA based on Nlk (Rno)
- SOD1 (superoxide dismutase SOD1): implicated via orthology, IEA based on SOD1 (Hsa)
- SPT15 (TATA-binding protein): marker via orthology, IEA based on Tbp (Rno)
- SSN3 (cyclin-dependent serine/threonine protein kinase SSN3): marker via orthology, IEA based on Cdk19 (Rno)
- TAD1 (tRNA-specific adenosine deaminase): implicated via orthology, IEA based on Adarb1 (Rno)
- TDH1 (glyceraldehyde-3-phosphate dehydrogenase (phosphorylating) TDH1): implicated via orthology, IEA based on Gapdh (Rno)
- TDH2 (glyceraldehyde-3-phosphate dehydrogenase (phosphorylating) TDH2): implicated via orthology, IEA based on Gapdh (Rno)
- TDH3 (glyceraldehyde-3-phosphate dehydrogenase (phosphorylating) TDH3): implicated via orthology, IEA based on Gapdh (Rno)
- TEL1 (DNA-binding protein kinase TEL1): marker via orthology, IEA based on Atm (Rno)
- TEP1 (putative phosphatidylinositol-3,4,5-trisphosphate 3-phosphatase): marker via orthology, IEA based on Pten (Rno)
- TOK1 (Tok1p): implicated via orthology, IEA based on Kcnk2 (Rno)
- TOP2 (DNA topoisomerase 2): marker via orthology, IEA based on Top2a (Rno)
- TOR1 (phosphatidylinositol kinase-related protein kinase TOR1): implicated via orthology, IEA based on Mtor (Rno)
- TOR2 (phosphatidylinositol kinase-related protein kinase TOR2): implicated via orthology, IEA based on Mtor (Rno)
- VMR1 (putative ATP-binding cassette multidrug transporter VMR1): marker via orthology, IEA based on ABCC8 (Hsa)
- VPS30 (beclin 1): marker via orthology, IEA based on Becn1 (Rno)
- YLL053C (uncharacterized protein): marker via orthology, IEA based on Aqp1 (Rno)

Further genes annotated to more specific terms (137):
- RIM11 (serine/threonine protein kinase RIM11)
- SUA5 (threonylcarbamoyladenylate synthase)
- CAT5 (putative monooxygenase CAT5)
- RPT3 (proteasome regulatory particle base subunit RPT3)
- PFY1 (profilin)
- SEC4 (Rab family GTPase SEC4)
- EMC1 (Emc1p)
- MAS2 (mitochondrial-processing protease subunit alpha)
- NHP10 (Nhp10p)
- PCC1 (chromatin DNA-binding EKC/KEOPS complex subunit PCC1)
- MEC1 (protein kinase MEC1)
- TPP1 (polynucleotide 3'-phosphatase)
- EFT2 (elongation factor 2)
- THG1 (tRNA guanylyltransferase)
- PMC1 (calcium-transporting ATPase PMC1)
- GRS1 (glycine--tRNA ligase)
- BUD32 (serine/threonine protein kinase BUD32)
- PBP1 (Pbp1p)
- IST2 (Ist2p)
- ACO1 (aconitate hydratase ACO1)
- CEX1 (COPI-interacting protein CEX1)
- TSA1 (thioredoxin peroxidase TSA1)
- CCS1 (copper chaperone CCS1)
- SGF73 (deubiquitination module subunit SGF73)
- DSK2 (ubiquitin domain-containing protein DSK2)
- SNC1 (SNAP receptor SNC1)
- ENV9 (Env9p)
- SSA2 (Hsp70 family chaperone SSA2)
- LTE1 (mitotic regulator LTE1)
- YVC1 (Yvc1p)
- SMF3 (putative divalent metal ion transporter SMF3)
- MSM1 (methionine--tRNA ligase MSM1)
- ATP6 (F1F0 ATP synthase subunit a)
- RTN2 (Rtn2p)
- HNT3 (DNA 5'-adenosine monophosphate hydrolase)
- SSA3 (Hsp70 family ATPase SSA3)
- KAE1 (tRNA N6-adenosine threonylcarbamoyltransferase)
- HDA1 (histone deacetylase HDA1)
- POL30 (proliferating cell nuclear antigen)
- CDC55 (protein phosphatase 2A regulatory subunit CDC55)
- CTR86 (Ctr86p)
- NUP133 (Nup133p)
- DED81 (asparagine--tRNA ligase DED81)
- CCC2 (Cu(2+)-transporting P-type ATPase CCC2)
- PRE7 (proteasome core particle subunit beta 6)
- VPS13 (membrane morphogenesis protein VPS13)
- PKC1 (protein kinase C)
- SEN1 (DNA/RNA helicase SEN1)
- SCS2 (phosphatidylinositol-binding protein SCS2)
- CYM1 (pitrilysin family metalloprotease)
- MET13 (methylenetetrahydrofolate reductase (NAD(P)H) MET13)
- TUB2 (beta-tubulin)
- PUF3 (mRNA-binding protein PUF3)
- FOX2 (bifunctional hydroxyacyl-CoA dehydrogenase/enoyl-CoA hydratase FOX2)
- CLN2 (cyclin CLN2)
- XYL2 (D-xylulose reductase XYL2)
- ALA1 (alanine--tRNA ligase)
- MDM1 (Mdm1p)
- MRK1 (putative serine/threonine protein kinase MRK1)
- VPS41 (Vps41p)
- CCH1 (calcium channel protein CCH1)
- GOT1 (Got1p)
- NOP56 (snoRNP complex protein NOP56)
- MTR4 (ATP-dependent RNA helicase MTR4)
- YFH1 (ferroxidase)
- DID4 (ESCRT-III subunit protein DID4)
- YMR085W (uncharacterized protein)
- CGI121 (Cgi121p)
- PAM18 (Pam18p)
- EFT1 (elongation factor 2)
- VPS73 (putative sugar transporter)
- ELO2 (fatty acid elongase ELO2)
- KRS1 (lysine--tRNA ligase KRS1)
- SIL1 (Sil1p)
- TAH1 (Tah1p)
- SCS22 (phospholipid metabolism-regulating protein SCS22)
- AAT2 (aspartate transaminase AAT2)
- CDC48 (AAA family ATPase CDC48)
- VVS1 (Vvs1p)
- COQ4 (ubiquinone biosynthesis protein COQ4)
- MET12 (methylenetetrahydrofolate reductase (NAD(P)H) MET12)
- COQ8 (protein kinase COQ8)
- SSA1 (Hsp70 family ATPase SSA1)
- UBA1 (E1 ubiquitin-activating protein UBA1)
- WRS1 (tryptophan--tRNA ligase WRS1)
- AFG3 (AAA family ATPase AFG3)
- POL2 (DNA polymerase epsilon catalytic subunit)
- MIX17 (Mix17p)
- GRS2 (putative glycine--tRNA ligase)
- MIP1 (DNA-directed DNA polymerase gamma MIP1)
- SOR1 (L-iditol 2-dehydrogenase SOR1)
- IKS1 (protein kinase IKS1)
- YTA12 (m-AAA protease subunit YTA12)
- TDP1 (tyrosyl-DNA phosphodiesterase 1)
- SOR2 (L-iditol 2-dehydrogenase SOR2)
- CTS2 (putative chitinase)
- BRF1 (transcription factor TFIIIB subunit BRF1)
- CLN1 (cyclin CLN1)
- SMY1 (Smy1p)
- DRS2 (aminophospholipid-translocating P4-type ATPase DRS2)
- NTE1 (lysophospholipase)
- LCB1 (serine C-palmitoyltransferase LCB1)
- TSA2 (thioredoxin peroxidase TSA2)
- VPS54 (Vps54p)
- RPT6 (proteasome regulatory particle base subunit RPT6)
- KSS1 (mitogen-activated serine/threonine-protein kinase KSS1)
- YMR084W (putative glutamine--fructose-6-phosphate transaminase)
- HCS1 (ATP-dependent 5'-3' DNA helicase HCS1)
- DRN1 (Drn1p)
- GFA1 (glutamine--fructose-6-phosphate transaminase (isomerizing) GFA1)
- RET1 (DNA-directed RNA polymerase III core subunit RET1)
- DYN1 (dynein heavy chain)
- SOD2 (superoxide dismutase SOD2)
- NHP6A (high-mobility group nucleosome-binding protein)
- MRE11 (MRX complex nuclease subunit)
- DML1 (Dml1p)
- TRM82 (Trm82p)
- SMF2 (divalent metal ion transporter SMF2)
- PUB1 (Pub1p)
- TUB1 (alpha-tubulin TUB1)
- SMF1 (divalent metal ion transporter SMF1)
- FUS3 (mitogen-activated serine/threonine-protein kinase FUS3)
- TUB3 (alpha-tubulin TUB3)
- RFC1 (replication factor C subunit 1)
- FIG4 (phosphatidylinositol-3,5-bisphosphate 5-phosphatase)
- NOP13 (Nop13p)
- TOP1 (DNA topoisomerase 1)
- ELO3 (fatty acid elongase ELO3)
- NAM8 (Nam8p)
- MDJ2 (Mdj2p)
- NUP84 (Nup84p)
- YPK9 (putative acid anhydride hydrolase)
- HRP1 (Hrp1p)
- ATM1 (ATP-binding cassette Fe/S cluster precursor transporter ATM1)
- STE13 (Ste13p)
- SSA4 (Hsp70 family chaperone SSA4)
- CLN3 (cyclin CLN3)

Disease: spinal cord disease
Pathologic conditions which feature SPINAL CORD damage or dysfunction, including disorders involving the meninges and perimeningeal spaces surrounding the spinal cord. Traumatic injuries, vascular diseases, infections, and inflammatory/autoimmune processes may affect the spinal cord.
Identifier: DOID:319
Synonyms: Myelopathies; Myelopathy; spinal cord diseases; Spinal Cord Disorder; spinal cord disorders
Parent terms: is a central nervous system disease
Child terms with annotated genes: myelomeningocele (2); spinal muscular atrophy (21); Stiff-Person syndrome (1); myelitis (3); amyotrophic lateral sclerosis (49); Spinal Cord Neoplasms (3); primary cerebellar degeneration (82)
